positive regulation of killing of cells of another organism (GO:0051712)
Mus musculus, miEAA, GO Annotations indirect mature

microRNAs (26):
mmu-miR-698-3p mmu-miR-466k mmu-miR-466l-5p mmu-miR-329-3p mmu-miR-466h-5p mmu-miR-3967 mmu-miR-323-5p mmu-miR-3087-3p mmu-miR-146a-5p mmu-miR-669m-5p mmu-miR-342-3p mmu-miR-10a-5p mmu-miR-466n-5p mmu-miR-466j mmu-miR-362-3p mmu-miR-3470a mmu-miR-10b-5p mmu-miR-686 mmu-miR-466m-5p mmu-miR-466d-5p mmu-miR-504-5p mmu-miR-466i-5p mmu-miR-1188-5p mmu-miR-129-5p mmu-miR-125a-5p
mmu-miR-466i-3p
